Compounds and their targets, Probes & Drugs
Organism: Homo sapiens

D-366: DRD2 (cellular pActivity 7.32); DRD3 (cellular pActivity 9.24)
PD133355: DRD2 (cellular pActivity 7.37)
D-315: DRD2 (cellular pActivity 7.39); DRD3 (cellular pActivity 8.75)
S-33138: DRD2 (cellular pActivity 7.4); DRD3 (cellular pActivity 8.5)
D-264: DRD2 (cellular pActivity 7.48); DRD3 (cellular pActivity 9.04)
PD178209: DRD2 (cellular pActivity 7.52)
PD090699: DRD2 (cellular pActivity 7.52); HTR1A (cellular pActivity 7.99); HTR7 (cellular pActivity 6.83)
D-237: DRD2 (cellular pActivity 7.58); DRD3 (cellular pActivity 9.08)
PD090950: DRD2 (cellular pActivity 7.6); DRD3 (cellular pActivity 9.7)
PD133219: DRD2 (cellular pActivity 7.68)
PD133346: DRD2 (cellular pActivity 7.68)
PD243676: DRD2 (cellular pActivity 7.76)
PD243678: DRD2 (cellular pActivity 7.8)
S32504: DRD2 (cellular pActivity 7.84); DRD3 (cellular pActivity 7.84)
D-219: DRD2 (cellular pActivity 7.87); DRD3 (cellular pActivity 10.22)
Dopamine D2 receptor agonist-2: DRD2 (cellular pActivity 7.95)
PD133216: DRD2 (cellular pActivity 7.96)
PD133229: DRD2 (cellular pActivity 8.09)
PD133313: DRD2 (cellular pActivity 8.09); DRD4 (cellular pActivity 7.75); DRD3 (cellular pActivity 6.96)
DM-14857: DRD2 (cellular pActivity 8.14)
PD133220: DRD2 (cellular pActivity 8.38)
PD243571: DRD2 (cellular pActivity 8.47)
PD133221: DRD2 (cellular pActivity 8.51)
PD243550: DRD2 (cellular pActivity 8.55)
PD243570: DRD2 (cellular pActivity 8.84)
PD090673: DRD2 (cellular pActivity 8.89); HTR7 (cellular pActivity 8.22); HTR1A (cellular pActivity 8.43)
Cariprazine impurity 1: DRD2 (cellular pActivity 8.93)
PD241332: DRD2 (cellular pActivity 9.1)
PD243557: DRD2 (cellular pActivity 9.1)
ROLICYCLIDINE: DRD2 (inhibitor)
FOSOPAMINE: DRD2 (modulator)
ROMERGOLINE: DRD2 (modulator)
DECLOPRAMIDE: DRD2 (modulator; biochemical pActivity 4.41); CHRM1 (modulator)
PRIDOPIDINE: DRD2 (modulator; biochemical pActivity 5.0; cellular pActivity 4.94; drug target); TMEM97 (biochemical pActivity 5.26); SIGMAR1 (agonist; biochemical pActivity 7.09; cellular pActivity 7.09)
ZICRONAPINE: DRD2 (modulator; biochemical pActivity 7.55); DRD1 (modulator; biochemical pActivity 9.89); HTR2A (modulator)
ORDOPIDINE: DRD2 (modulator; drug target)
SERIDOPIDINE: DRD2 (modulator; drug target); SLC6A3 (modulator)
SARIZOTAN: DRD2 (partial agonist; biochemical pActivity 7.72; drug target); HTR1A (agonist, modulator; biochemical pActivity 8.65; cellular pActivity 7.11; drug target); HTR2A (biochemical pActivity 5.67)
PARDOPRUNOX: DRD2 (partial agonist; drug target); DRD3 (partial agonist; drug target); HTR1A (agonist; drug target)
PF-592379: DRD3 (agonist; biochemical pActivity 6.67); DRD4 (agonist; biochemical pActivity 5.38)
